Organism: Homo sapiens
Source: miEAA, NPInter mature

microRNAs (18):
- hsa-miR-147a
- hsa-miR-221-3p
- hsa-miR-24-2-5p
- hsa-miR-296-3p
- hsa-miR-3144-3p
- hsa-miR-3164
- hsa-miR-3189-3p
- hsa-miR-324-3p
- hsa-miR-369-3p
- hsa-miR-509-3p
- hsa-miR-513a-3p
- hsa-miR-513c-5p
- hsa-miR-545-3p
- hsa-miR-571
- hsa-miR-615-3p
- hsa-miR-635
- hsa-miR-644a
- hsa-miR-645

microRNA set: NDUFS1
